Organism: Sus scrofa
Source: Gene Ontology annotations
Aspect: cellular component
Evidence codes: IEA electronic annotation

Genes annotated directly (2):
- LAMA3 (laminin subunit alpha 3): part of, IEA
- LAMC1 (laminin subunit gamma 1): part of, IEA

GO term: laminin-321 trimer
A laminin complex composed of alpha3, beta2 and gamma1 polypeptide chains.
Identifier: GO:0005612
Synonyms: laminin-7 complex; laminin-7A
Parent terms: is a laminin trimer
